Organism: Homo sapiens
Source: Enrichr library DisGeNET
Set type: genes associated with a disease
Resource: https://www.disgenet.org

Genes (80):
- ACTA1 (actin alpha 1, skeletal muscle)
- ADGRG6 (adhesion G protein-coupled receptor G6)
- B3GLCT (beta 3-glucosyltransferase)
- BICD2 (BICD cargo adaptor 2)
- CCDC174 (coiled-coil domain containing 174)
- CHRNE (cholinergic receptor nicotinic epsilon subunit)
- CHRNG (cholinergic receptor nicotinic gamma subunit)
- COL12A1 (collagen type XII alpha 1 chain)
- COL6A1 (collagen type VI alpha 1 chain)
- COL6A2 (collagen type VI alpha 2 chain)
- COL6A3 (collagen type VI alpha 3 chain)
- COX15 (cytochrome c oxidase assembly factor COX15)
- CPLX1 (complexin 1)
- CRPPA (CDP-L-ribitol pyrophosphorylase A)
- CTBP1 (C-terminal binding protein 1)
- DEAF1 (DEAF1 transcription factor)
- DHCR7 (7-dehydrocholesterol reductase)
- DMPK (DM1 protein kinase)
- DNM1L (dynamin 1L)
- DNM2 (dynamin 2)
- ERBB3 (erb-b2 receptor tyrosine kinase 3)
- ERCC5 (ERCC excision repair 5, endonuclease)
- FGFR3 (fibroblast growth factor receptor 3)
- FGFRL1 (fibroblast growth factor receptor like 1)
- FLII (FLII actin remodeling protein)
- GBA1 (glucosylceramidase beta 1)
- GBE1 (1,4-alpha-glucan branching enzyme 1)
- GFPT1 (glutamine--fructose-6-phosphate transaminase 1)
- GLDN (gliomedin)
- GMPPB (GDP-mannose pyrophosphorylase B)
- HERC2 (HECT and RLD domain containing E3 ubiquitin protein ligase 2)
- IGHMBP2 (immunoglobulin mu DNA binding protein 2)
- IQSEC2 (IQ motif and Sec7 domain ArfGEF 2)
- LETM1 (leucine zipper and EF-hand containing transmembrane protein 1)
- LMNA (lamin A/C)
- LMOD3 (leiomodin 3)
- MAGEL2 (MAGE family member L2)
- MEGF10 (multiple EGF like domains 10)
- MKRN3 (makorin ring finger protein 3)
- MKRN3-AS1 (MKRN3 antisense RNA 1)
- MTM1 (myotubularin 1)
- MYCN (MYCN proto-oncogene, bHLH transcription factor)
- MYH7 (myosin heavy chain 7)
- MYMK (myomaker, myoblast fusion factor)
- NDN (necdin, MAGE family member)
- NEB (nebulin)
- NECAP1 (NECAP endocytosis associated 1)
- NELFA (negative elongation factor complex member A)
- NPAP1 (nuclear pore associated protein 1)
- NSD2 (nuclear receptor binding SET domain protein 2)
- PEX19 (peroxisomal biogenesis factor 19)
- PEX3 (peroxisomal biogenesis factor 3)
- PHGDH (phosphoglycerate dehydrogenase)
- PLOD1 (procollagen-lysine,2-oxoglutarate 5-dioxygenase 1)
- PREPL (prolyl endopeptidase like)
- PSAT1 (phosphoserine aminotransferase 1)
- PWAR1 (Prader Willi/Angelman region RNA 1)
- PWRN1 (Prader-Willi region non-protein coding RNA 1)
- RAI1 (retinoic acid induced 1)
- RAPSN (receptor associated protein of the synapse)
- RYR1 (ryanodine receptor 1)
- SELENON (selenoprotein N)
- SLC25A26 (solute carrier family 25 member 26)
- SLC3A1 (solute carrier family 3 member 1)
- SMN1 (survival of motor neuron 1, telomeric)
- SNAP25 (synaptosome associated protein 25)
- SNHG14 (small nucleolar RNA host gene 14)
- SNORD115-1 (small nucleolar RNA, C/D box 115-1)
- SNORD116-1 (small nucleolar RNA, C/D box 116-1)
- SNRPN (small nuclear ribonucleoprotein polypeptide N)
- TPM2 (tropomyosin 2)
- TPM3 (tropomyosin 3)
- TRAIP (TRAF interacting protein)
- TRPV4 (transient receptor potential cation channel subfamily V member 4)
- TSFM (Ts translation elongation factor, mitochondrial)
- UBA1 (ubiquitin like modifier activating enzyme 1)
- VPS13B (vacuolar protein sorting 13 homolog B)
- WDR62 (WD repeat domain 62)
- ZBTB42 (zinc finger and BTB domain containing 42)
- ZMPSTE24 (zinc metallopeptidase STE24)

Gene set: Reduced fetal movement
